# MSapaap

Organism: Caenorhabditis elegans
Source: Alliance of Genome Resources curated wild-type expression

embryonic cell

Genes expressed here (3):
- hlh-2 (Helix-loop-helix protein hlh-2): (Nematoda Life Stage, immunohistochemistry) PMID:9187144
- egl-18 (Putative transcription factor egl-18): (Nematoda Life Stage, in situ reporter) PMID:11532911
- elt-6 (Transcription factor elt-6): (Nematoda Life Stage, in situ reporter) PMID:11532911

Identifier: WBbt:0006072
Parent terms: is a embryonic cell
